# CMP biosynthetic process

Organism: Dictyostelium discoideum
Source: Gene Ontology annotations
Aspect: biological process
Evidence codes: IEA electronic annotation

The chemical reactions and pathways resulting in the formation of CMP, cytidine monophosphate.

Genes annotated directly: involved in, IEA (4):
udkA, udkC, udkB, udkD

Identifier: GO:0009224
Synonyms: CMP anabolism; CMP biosynthesis; CMP formation; CMP synthesis
Parent terms: is a pyrimidine ribonucleoside monophosphate biosynthetic process; is a pyrimidine ribonucleotide biosynthetic process; is a CMP metabolic process
